# scale

Organism: Homo sapiens
Source: Harmonizome dataset GeneRIF Biological Term Annotations
Set type: biological term
Association: gene-biological term associations from literature-supported statements describing functions of genes
Measurement: association by literature curation

One of the many small platelike dermal or epidermal structures that characteristically form the external covering of fishes, reptiles, and certain mammals. (BRENDA Tissue and Enzyme Source Ontology, BTO_0005055)

Genes (90):
ABCB1 ABCC1 ABCC2 ACTA1 ADORA2A APOC1 APOE APP AR AVP BCHE BCL2 BDNF BRAP BRCA1 CACNA1A CAMKK2 CCND1 CDKN2A CHIT1 CHRM1 CHRM2 CMA1 COMT CRP
CTNNBIP1 CXCL8 CYP2C9 DAOA DRD2 DRD4 ENO2 ERBB2 GCG GRK2 HP HPRT1 HTR1A HTR2A ID2 IGF1 IGFBP3 IL10 IL13 IL15RA IL2RA IL6 JUN KDM5C MAOA
MAOB MECP2 MIR30C2 MKI67 NAMPT NEFH NOS2 NOS3 NPPB ORM1 OXTR P2RX7 PDZK1IP1 PIN1 PLCG1 POR PRNP RETN S100B SERPINA1 SERPINB4 SERPING1 SLC6A12 SLC6A4 SMN2
SNCA SPPL3 TACR1 TF TGM1 TLR2 TLR4 TNF TP53 TP63 TRDV2 TRGV9 UCP2 WNT1 XYLB
